# glycolytic process through glucose-6-phosphate

Organism: Saccharomyces cerevisiae S288C
Source: Gene Ontology annotations
Aspect: biological process
Evidence codes: RCA reviewed computational analysis

The chemical reactions and pathways resulting in the breakdown of a carbohydrate into pyruvate, occurring through a glucose-6-phosphate intermediate, with the concomitant production of a small amount of ATP.

Genes annotated directly: involved in, RCA (13):
CDC19, ENO1, ENO2, FBA1, FBP1, GPM1, PGI1, PGK1, PYK2, TDH1, TDH2, TDH3, TPI1

Complexes and other annotated entities (1):
- 6-phosphofructokinase complex: involved in, RCA

Further genes annotated to more specific terms (4):
- GPM3 (phosphoglycerate mutase family protein GPM3)
- PFK1 (6-phosphofructokinase subunit alpha)
- PFK2 (6-phosphofructokinase subunit beta)
- GPM2 (phosphoglycerate mutase family protein GPM2)

Identifier: GO:0061620
Parent terms: is a glycolytic process through fructose-6-phosphate
Child terms with annotated genes: canonical glycolysis (7)
